microRNA set: regulation of acetylcholine metabolic process (GO:0060408)
Species: Mus musculus
Database: miEAA, GO Annotations indirect mature

microRNAs (1):
- mmu-miR-503-5p
